Organism: Rattus norvegicus
Source: Gene Ontology annotations
Aspect: biological process
Evidence codes: IEA electronic annotation; ISO sequence orthology

Genes annotated directly (5):
- Ctnna1 (catenin alpha 1): acts upstream of or within, ISO
- Mir92b (microRNA 92b): acts upstream of, ISO
- Phactr4 (phosphatase and actin regulator 4): involved in, IEA; ISO
- Serpine1 (serpin family E member 1): involved in, ISO
- Slc2a10 (solute carrier family 2 member 10): acts upstream of, ISO

GO term: negative regulation of integrin-mediated signaling pathway
Any process that stops, prevents or reduces the frequency, rate or extent of integrin-mediated signaling pathway.
Identifier: GO:2001045
Synonyms: negative regulation of integrin-mediated signalling pathway
Parent terms: is a negative regulation of signal transduction; is a regulation of integrin-mediated signaling pathway
Regulates: negatively regulates integrin-mediated signaling pathway
